regulation of transcription regulatory region DNA binding (GO:2000677)
Caenorhabditis elegans, WormEnrichr library GO Biological Process AutoRIF

Set type: genes linked to the term through PubMed papers that mention both

Genes (85):
nhr-25, myo-2, lin-26, unc-62, rme-8, lin-41, daf-12, hsp-12.2, sop-2, nob-1, lin-42, lin-39, hbl-1, xol-1, egl-13, elt-7, nfyc-1, nlg-1, vit-2, col-49, daf-2, elt-4, mrpl-36, nmy-2, elt-3,
blmp-1, wdr-23, let-418, sem-4, ftn-1, col-138, ftn-2, hsf-1, dmd-3, fkh-9, lin-31, end-1, ttx-3, fos-1, lin-14, dnj-24, kri-1, pha-4, kle-2, php-3, cdc-42, elt-6, mes-6, arl-1, skn-1,
htz-1, lin-29, elt-1, lin-1, end-3, snr-3, col-63, hsp-90, nmy-1, daf-16, mab-3, rpl-8, pop-1, ssl-1, mes-2, egl-5, col-38, mab-10, nfya-1, tos-1, somi-1, let-19, lin-12, egl-18, mys-1,
nfyb-1, sem-2, lin-3, elt-2, nhr-67, ceh-6, eor-1, let-60, lin-28, cki-1
